# proteasome-associated autoinflammatory syndrome 3

Organism: Homo sapiens
Source: GenCC gene-disease validity submissions

Genes (2):
- PSMB4 (proteasome 20S subunit beta 4): limited (autosomal recessive, Ambry Genetics); limited (autosomal recessive, Labcorp Genetics (formerly Invitae)) PMID:26524591 PMID:28714951
- PSMB9 (proteasome 20S subunit beta 9): limited (unknown, Ambry Genetics)

Identifier: MONDO:0054699
